ESRRA (estrogen related receptor alpha)
Homo sapiens, ChEA3 tissue library, hematopoietic

Content: genes co-expressed with the factor in samples of this tissue

Co-expressed genes (300):
SCRIB, NELFB, SDF4, SLC4A2, NDOR1, TRAF7, NACC1, ZNF598, GJD3, DCAF15, CAPN15, GNB2, ABHD17A, TELO2, ABHD16B, VARS1, INPPL1, DGCR2, SCAF1, ANAPC2, KLF16, NEURL4, PKN1, TMEM250, OPLAH,
U2AF2, PTBP1, DVL1, BAG6, ZBTB7B, CSNK1G2, FBXL19, PPP1R9B, PRRC2A, TMUB1, SH3BP5L, RBM42, KHSRP, TMEM259, PGAP6, SBNO2, SENP3, SSBP4, RPS2, CCDC106, CLCN7, IMPDH1, PSMD3, TMEM102, MAZ,
KLHL17, SLC52A2, KIFC2, UBE2M, CORO1B, SCYL1, HIRA, YKT6, HSF1, NSMF, AKT1, MARK2, EEF2, DNAJC5, ACTN4, DAZAP1, ATXN2L, ZNF865, PPP6R1, PIEZO1, ARHGDIA, DNM2, RAB35, PPP1R12C, GRK6,
ZNF777, UBE2S, CLPTM1, AJM1, AP3D1, BOP1, SF3A2, ZNF768, TSC22D4, HMGA1, ERF, CENPB, CSK, REXO1, ATAD3A, LONP1, RALY, PNPLA6, PCNX3, OGFR, GSK3A, ATP13A1, HNRNPL, INO80E, MGAT4B,
SNAPC2, CYC1, PRELID1, EIF4H, FDXR, RAC3, SPI1, AP2A1, GRINA, FURIN, RAB5C, CALM3, AMDHD2, PCYT2, ARAP1, FBXW5, IRAK1, FLNA, TMEM129, ZNF316, RP11-343C2.11, PRR12, LRFN4, RECQL4, SREBF1,
EHBP1L1, UPF1, TRIM28, EIF5A, AP1S1, STK40, INTS1, GANAB, APH1A, GRK2, CDC34, EIF4G1, EIF4A1, PFN1, PBX2, LMNB2, RAB40C, ELK1, ATXN7L3, TMC6, USP19, TLN1, TTLL12, MTA1, VASP,
UNC93B1, EFHD2, CEP131, MAF1, NUP210, ARHGEF2, CLUH, ARFGAP1, MTA2, SART1, NFKBIL1, HDGF, GNAI2, CYBA, NOP9, DGKZ, G6PD, CTSZ, GMIP, DPP7, CFL1, HNRNPUL1, ISOC2, RNF166, SEC61A1,
DDX54, UBALD1, FZR1, P4HB, ATP1A1, YDJC, CCAR2, RHOT2, CHTF8, ISY1-RAB43, ZNF787, USP20, PFKL, SH3BP1, DOT1L, KDM5C, ZDHHC8, CLASRP, H2AX, CNOT3, ARHGEF1, PLXNB2, CTU1, SLC39A7, UNC13D,
SLC1A5, LMF2, ACADVL, PIM1, ADAT3, HNRNPUL2-BSCL2, PCSK4, CARD9, RP11-5A19.5, PGAM1, MYH9, TCIRG1, HDAC10, PNPLA2, EGLN2, NCOR2, PRPF19, CAPN1, SLC38A10, ARHGAP45, PCBP1, ZBTB12, NUCB1, LEMD2, WBP1LP2,
LASP1, TAOK2, CIC, CARM1, SREBF2, PHRF1, SURF4, RP4-583P15.15, ABCD1, MAN2B1, TRAPPC14, TOMM40, RPP25, ICAM5, ATP6AP1, PTGES2, PRKACA, CHERP, PLPPR2, TPRN, ECI1, SND1, SLC25A10, SBF1, PLEKHM2,
STRN4, SEPTIN5, AC005943.2, SLC25A1, GNB1, RP11-958N24.1, WDR81, RASA3, LAMP1, USP5, TLE5, NADK, STK11, MGAT1, MID1IP1, SNRNP70, SYMPK, PTPN23, MTSS2, OGDH, ACAP3, TTYH3, IKBKG, TGFB1, NFE2L1,
HYOU1, ARF5, LRRC59, SUN2, GAA, ZYX, KISS1R, CBARP, SLC2A4RG, PITPNM1, MAP7D1, CPTP, LTB4R2, KIFC1, CHPF2, SRRT, GRIN2D, STAC3, SESN2, ZC3H3, ENDOG, HMGA1P1, USF2, CBX8, SH3GLB2
